TRIML2 (Homo sapiens): relations recorded in curated interaction databases

TRIML2 interacts with ABI2 (IntAct/BioGRID) [PMID 32296183]; BLOC1S2 (IntAct/BioGRID) [PMID 28514442, 32296183, 33961781]; BORCS5 (IntAct/BioGRID) [PMID 28514442, 33961781]; CBY2 (IntAct/BioGRID) [PMID 32296183]; CCDC146 (IntAct/BioGRID) [PMID 32296183]; CCDC92 (IntAct/BioGRID) [PMID 28514442, 32296183, 33961781]; CCHCR1 (IntAct/BioGRID) [PMID 32296183]; CCNH (IntAct/BioGRID) [PMID 32296183]; CDR2 (IntAct/BioGRID) [PMID 32296183]; COP1 (BioGRID) [PMID 37689310]; CTBP2 (IntAct/BioGRID) [PMID 32296183]; DTNBP1 (IntAct/BioGRID) [PMID 28514442]; EGFR (BioGRID) [PMID 28065597]; EIF2B1 (IntAct/BioGRID) [PMID 32296183]; EIF3M (IntAct/BioGRID) [PMID 32296183]; FAM90A1 (IntAct/BioGRID) [PMID 32296183]; FAM9C (IntAct/BioGRID) [PMID 32296183]; GBF1 (BioGRID) [PMID 31519766]; HGS (IntAct/BioGRID) [PMID 32296183]; ING5 (IntAct/BioGRID) [PMID 32296183]; ITGB3BP (IntAct/BioGRID) [PMID 32296183]; KRT15 (IntAct/BioGRID) [PMID 32296183]; KRT24 (IntAct/BioGRID) [PMID 32296183]; KRT27 (IntAct/BioGRID) [PMID 32296183]; KRT31 (IntAct/BioGRID) [PMID 32296183].
TRIML2 interacts with KRT34 (IntAct/BioGRID) [PMID 32296183]; KRT38 (IntAct/BioGRID) [PMID 32296183]; KRT75 (IntAct/BioGRID) [PMID 32296183]; KXD1 (IntAct/BioGRID) [PMID 28514442, 33961781]; MBD3L2 (IntAct/BioGRID) [PMID 32296183]; MBD3L3 (IntAct/BioGRID) [PMID 32296183]; MEOX1 (IntAct/BioGRID) [PMID 32296183]; MEOX2 (BioGRID) [PMID 32296183]; MTM1 (IntAct/BioGRID) [PMID 28514442, 33961781]; MYO6 (IntAct/BioGRID) [PMID 29467281]; NECAB2 (IntAct/BioGRID) [PMID 32296183]; NFKBID (IntAct/BioGRID) [PMID 32296183]; NUP62 (IntAct/BioGRID) [PMID 32296183]; PICK1 (IntAct/BioGRID) [PMID 32296183]; PML (IntAct/BioGRID) [PMID 28514442, 33961781]; POLR1H (IntAct/BioGRID) [PMID 32296183]; POU6F2 (IntAct/BioGRID) [PMID 32296183]; SH2D4A (IntAct/BioGRID) [PMID 32296183]; SIKE1 (IntAct/BioGRID) [PMID 28514442, 33961781]; SNAPIN (IntAct/BioGRID) [PMID 28514442]; SPEN (IntAct/BioGRID) [PMID 28514442, 33961781]; SRGAP2 (IntAct/BioGRID) [PMID 28514442, 33961781]; STIP1 (IntAct/BioGRID) [PMID 28514442, 33961781]; STN1 (IntAct/BioGRID) [PMID 32296183]; SUMO2 (BioGRID) [PMID 19394292].
TRIML2 interacts with SYCE2 (IntAct/BioGRID) [PMID 32296183]; TBC1D25 (IntAct/BioGRID) [PMID 32296183]; TCF4 (IntAct/BioGRID) [PMID 32296183]; TFIP11 (IntAct/BioGRID) [PMID 32296183]; TP53 (BioGRID) [PMID 33020477]; TRIM54 (IntAct/BioGRID) [PMID 32296183]; TSEN54 (IntAct/BioGRID) [PMID 32296183]; TSG101 (IntAct/BioGRID) [PMID 32296183]; USHBP1 (IntAct/BioGRID) [PMID 32296183]; XAF1 (IntAct/BioGRID) [PMID 32296183]; ZBED1 (IntAct/BioGRID) [PMID 32296183]; ZBTB33 (IntAct/BioGRID) [PMID 26496610, 28514442, 32296183, 33961781]; ZFHX3 (IntAct/BioGRID) [PMID 32296183].